# novobiocin

Organism: Homo sapiens
Source: DSigDB
Evidence: approved drug, PubChem bioassay activity

Targets (2):
- HSP90AA1 (heat shock protein 90 alpha family class A member 1)
- ALB (albumin): Kd 12.0 uM
